Organism: Mus musculus
Source: Gene Ontology annotations
Aspect: biological process
Evidence codes: IDA direct assay; IEA electronic annotation; IMP mutant phenotype; ISO sequence orthology; ISS sequence or structural similarity

Genes annotated directly (10):
- Bmper (BMP-binding endothelial regulator): involved in, IEA; ISO
- Ceacam1 (CEA cell adhesion molecule 1): involved in, IDA PMID:16680193
- Emp2 (epithelial membrane protein 2): involved in, ISS; IEA; ISO
- Glul (glutamate-ammonia ligase): involved in, IMP PMID:30158707; ISO
- Mir218-1 (microRNA 218-1): acts upstream of or within, IMP PMID:20947829
- Mir218-2 (microRNA 218-2): acts upstream of or within, IMP PMID:20947829
- Pdpk1 (3-phosphoinositide dependent protein kinase 1): involved in, IMP PMID:17371830
- Ptn (pleiotrophin): involved in, ISS
- Rhoj (ras homolog family member J): involved in, ISS; IEA; ISO
- Sema4a (sema domain, immunoglobulin domain (Ig), transmembrane domain (TM) and short cytoplasmic domain, (semaphorin) 4A): involved in, IMP PMID:17318185

Further genes annotated to more specific terms (171):
Abl1, Acvrl1, Adam17, Adamts9, Adgra2, Adgrb1, Adora2b, Ager, Agt, Akt1, Akt2, Akt3, Alox12, Amot, Amotl1, Angpt1, Angpt2, Angpt4, Anxa1, Anxa3, Apoe, Apoh, Atoh8, Atp2b4, Atp5f1a,
Atp5f1b, Bcar1, Bcas3, Bmp10, Bmp4, Bsg, Calr, Card10, Ccbe1, Cd40, Cib1, Csnk2b, Csprs, Cxcl13, Dab2ip, Dcn, Dicer1, Dll4, Dnaja4, Efna1, Egf, Emc10, Epha2, Ets1, Fbxw7,
Fgf1, Fgf16, Fgf18, Fgf2, Fgf4, Fgfbp1, Fgfr1, Flt4, Foxc2, Foxp1, Fut1, Fut2b, Gab1, Gadd45a, Gata2, Gata3, Gdf2, Gfus, Gpi1, Gpld1, Grem1, Grn, Hdac5, Hdac7, Hdac9,
Hif1a, Hmgb1, Hmox1, Hrg, Hspb1, Igf1, Igf2, Itgb1bp1, Itgb3, Jcad, Jup, Kdr, Klf4, Krit1, Lcn2, Lgmn, Map2k3, Map2k5, Mecp2, Mef2c, Meox2, Met, Mmrn2, Nf1, Nfe2l2,
Nos3, Notch1, Nr2e1, Nr2f2, Nrp1, Nus1, P2rx4, Patz1, Pdcd10, Pdcd6, Pdgfb, Pik3c2a, Pik3cb, Pik3cd, Pik3cg, Pik3r2, Plcg1, Plg, Plk2, Plpp3, Pparg, Prcp, Prkca, Prkd1, Prkd2,
Prl2c2, Prl7d1, Prox1, Ptgs2, Ptk2b, Ptprm, Rac1, Rgcc, Rhoa, Rhob, Rin2, Rras, Sash1, Sema5a, Serpinf1, Sh3bp1, Shh, Sirt1, Slit2, Smoc2, Snai2, Sp1, Sp100, Sparc, Spred1,
Srpx2, Stard13, Stat5a, Stc1, Svbp, Synj2bp, Tbxa2r, Tek, Tgfb1, Tgfbr3, Thbs1, Tmem201, Tmsb4x, Tnf, Vash1, Vegfa, Vegfc, Wnt5a, Wnt7a, Zc3h12a, Zfp580

GO term: regulation of endothelial cell migration
Any process that modulates the rate, frequency, or extent of the orderly movement of an endothelial cell into the extracellular matrix to form an endothelium.
Identifier: GO:0010594
Parent terms: is a regulation of cell migration
Regulates: regulates endothelial cell migration
Child terms with annotated genes: positive regulation of endothelial cell migration (115); negative regulation of endothelial cell migration (56); regulation of blood vessel endothelial cell migration (99); regulation of endothelial cell chemotaxis (23)
